# Leber congenital amaurosis 1

Organism: Xenopus laevis
Source: Alliance of Genome Resources disease annotations
Evidence codes: IEA electronic annotation

A Leber congenital amaurosis characterized by severe cone-rod dystrophy with photophobia, high hyperopia, and poor but stable vision with no visual improvement and that has material basis in mutation in the GUCY2D gene on chromosome 17p13.

Associated genes (2):
- gucy2d.L (guanylate cyclase 2D, membrane (retina-specific) L homeolog): implicated via orthology, IEA based on GUCY2D (Hsa)
- gucy2d.S (guanylate cyclase 2D, membrane (retina-specific) S homeolog): implicated via orthology, IEA based on GUCY2D (Hsa)

Identifier: DOID:0110078
Synonyms: amaurosis congenita of Leber I; amaurosis congenita of Leber, type 1; CRB; LCA1; Leber congenital amaurosis, type 1
Parent terms: is a autosomal recessive disease; is a Leber congenital amaurosis
